Phenotype: amyloid precursor protein metabolic process
Species: Danio rerio
Database: ZFIN single-gene phenotypes, by affected structure or process
Description: The chemical reactions and pathways involving amyloid precursor protein (APP), the precursor of amyloid-beta, a glycoprotein associated with Alzheimer's disease.
Identifier: GO:0042982
Synonyms: amyloid precursor protein metabolism; APP metabolic process; APP metabolism
Parent terms: is a protein metabolic process
Aspect: biological process

Genes whose perturbation gives this phenotype (1):
- rnaset2 (ribonuclease T2): (disrupted) rnaset2<umc4/umc4> ZDB-PUB-110110-15
